Organism: Macaca mulatta
Source: Gene Ontology annotations
Aspect: cellular component
Evidence codes: IEA electronic annotation

Genes annotated directly (1):
- CD74 (CD74 molecule): part of, IEA

GO term: NOS2-CD74 complex
A protein complex comprising nitric oxide synthase 2 and CD74. This stable complex formation is thought to prevent CD74 degradation by caspases.
Identifier: GO:0035693
Parent terms: is a protein-containing complex
